PGK1 (Homo sapiens): relations recorded in curated interaction databases

PGK1 interacts with AAR2 (BioGRID) [PMID 28515276]; AARS1 (HPRD) [PMID 16263121]; ABCC6 (BioGRID) [PMID 29704455]; ACAA2 (BioGRID) [PMID 26344197]; ACE2 (BioGRID) [PMID 36057605]; ACTB (BioGRID) [PMID 34079125]; ACTC1 (BioGRID) [PMID 30890647]; ACTG1 (HPRD) [PMID 16263121]; ACTN1 (HPRD) [PMID 16263121]; ADI1 (BioGRID) [PMID 26344197]; AGR2 (BioGRID) [PMID 30575818, 31436131]; AHCY (IntAct) [PMID 28877994]; AKR1A1 (BioGRID) [PMID 26344197]; AKR1B1 (BioGRID) [PMID 26344197]; AKR1B10 (BioGRID) [PMID 26344197]; ALDOA (BioGRID/HPRD) [PMID 16263121, 22939629, 26344197]; ALDOC (BioGRID) [PMID 26344197]; ANP32B (BioGRID) [PMID 24981860]; ANXA5 (BioGRID) [PMID 24981860]; AR (BioGRID) [PMID 33096483, 35785414]; ARL6 (BioGRID) [PMID 35844135]; ARPC3 (BioGRID) [PMID 26344197]; ASB9 (BioGRID) [PMID 24337577]; ATF1 (BioGRID) [PMID 25192599, 26344197]; ATF2 (IntAct) [PMID 22304920].
PGK1 interacts with ATG101 (IntAct/BioGRID) [PMID 20562859]; ATG14 (BioGRID) [PMID 28238651]; ATG5 (BioGRID) [PMID 33024031]; ATP5F1A (BioGRID) [PMID 22939629]; ATP5IF1 (BioGRID) [PMID 24981860]; ATXN3 (BioGRID) [PMID 30455355]; BAG3 (BioGRID) [PMID 23824909]; BAP1 (BioGRID) [PMID 35446349]; BASP1 (BioGRID) [PMID 24981860]; BCAR1 (IntAct) [PMID 28007913]; BECN1 (BioGRID) [PMID 28238651]; BIRC3 (BioGRID) [PMID 30948266]; BMI1 (IntAct) [PMID 34316702]; BOLA2 (BioGRID) [PMID 22939629]; BOLA2B (BioGRID) [PMID 22939629]; BRCA1 (BioGRID) [PMID 26831064]; BRD4 (BioGRID) [PMID 32416067]; CALM1 (BioGRID) [PMID 24981860]; CALM2 (BioGRID) [PMID 24981860]; CALM3 (BioGRID) [PMID 24981860]; CALR (BioGRID) [PMID 24981860]; CAV1 (BioGRID) [PMID 34079125]; CBX3 (BioGRID) [PMID 34079125]; CCAT1 (BioGRID) [PMID 34431227]; CCNF (BioGRID) [PMID 33729478, 36114006].
PGK1 interacts with CDC7 (BioGRID) [PMID 30392930]; CDK2 (BioGRID) [PMID 21319273]; CDK5RAP2 (IntAct) [PMID 35709258]; CENPA (IntAct/BioGRID) [PMID 26496610]; CEP162 (IntAct/BioGRID) [PMID 26638075]; CEP63 (IntAct) [PMID 35709258]; CFTR (IntAct/BioGRID) [PMID 26618866, 36012204]; CHMP4C (BioGRID) [PMID 31586073]; CLIC6 (IntAct) [PMID 35914814]; CLPTM1 (BioGRID) [PMID 35271311]; COLEC10 (HPRD) [PMID 16236267]; COPS5 (IntAct/BioGRID) [PMID 21145461]; CRIP1 (BioGRID) [PMID 26344197]; CSE1L (BioGRID) [PMID 26344197]; CSNK2A1 (BioGRID) [PMID 30392930]; CSRP1 (BioGRID) [PMID 35831314]; CTNNB1 (BioGRID) [PMID 27684187]; CTTN (IntAct) [PMID 28877994]; CUL3 (BioGRID) [PMID 35563538]; CUL7 (BioGRID) [PMID 24711643]; CYLD (BioGRID) [PMID 27591049]; DDA1 (IntAct/BioGRID) [PMID 20562859]; DDX39B (BioGRID) [PMID 24981860]; DISC1 (IntAct/BioGRID) [PMID 17043677, 31413325]; DOCK8 (IntAct/BioGRID) [PMID 32203420].
PGK1 interacts with EEF1A1 (BioGRID) [PMID 26344197]; EEF2 (BioGRID/HPRD) [PMID 16263121, 26344197]; EIF3H (HPRD) [PMID 16263121]; EIF3M (HPRD) [PMID 16263121]; ELP3 (IntAct/DIP) [PMID 26356530]; EMC2 (BioGRID) [PMID 27342126]; EMC4 (BioGRID) [PMID 27342126]; ENO1 (BioGRID) [PMID 22939629, 26344197]; ENO2 (BioGRID) [PMID 26344197]; ENO3 (BioGRID) [PMID 26344197]; ESR2 (BioGRID) [PMID 29509190]; EWSR1 (BioGRID) [PMID 24999758]; EZH2 (BioGRID) [PMID 36517590]; FAF1 (BioGRID) [PMID 28443643]; FANCD2 (BioGRID) [PMID 31180492]; FASN (HPRD) [PMID 16263121]; FBL (BioGRID) [PMID 34079125]; FBRS (BioGRID) [PMID 24981860]; FBXO34 (BioGRID) [PMID 36285453]; FH (BioGRID) [PMID 26344197]; FLNA (HPRD) [PMID 16263121]; FN1 (IntAct/BioGRID) [PMID 19738201]; FNDC3A (BioGRID) [PMID 32963011]; FOXO3 (IntAct/BioGRID) [PMID 20562859]; FUS (BioGRID) [PMID 25192599, 26344197].
PGK1 interacts with GABARAPL1 (IntAct) [PMID 20562859]; GAPDH (IntAct/BioGRID/HPRD) [PMID 8075252, 9308888, 16263121, 20392205, 22939629, 26344197]; GNAI2 (HPRD) [PMID 16263121]; GNL1 (BioGRID) [PMID 35271311]; GPC1 (BioGRID) [PMID 27576135]; H2AX (IntAct/BioGRID) [PMID 20000738]; HDAC3 (IntAct/DIP) [PMID 26356530]; HDAC4 (BioGRID) [PMID 27684187]; HDAC5 (BioGRID) [PMID 21081666]; HDAC6 (BioGRID) [PMID 23703321, 35676659]; HEXIM1 (BioGRID) [PMID 29845934]; HIF1A (BioGRID/HPRD) [PMID 8089148, 23991099]; HMGN1 (BioGRID) [PMID 24981860]; HNRNPA1 (BioGRID) [PMID 25324306]; HNRNPA2B1 (BioGRID) [PMID 26344197]; HNRNPA3 (BioGRID) [PMID 26344197]; HNRNPD (BioGRID) [PMID 26344197]; HSP90AA1 (BioGRID) [PMID 16263121]; HSP90AB1 (IntAct/BioGRID/HPRD) [PMID 16263121]; HSPA1A (BioGRID/HPRD) [PMID 16263121, 32687490]; HSPA1B (BioGRID/HPRD) [PMID 16263121, 32687490]; HSPA7 (BioGRID) [PMID 32687490]; HSPE1 (BioGRID) [PMID 24981860]; HSPH1 (BioGRID/HPRD) [PMID 14733918, 16263121]; HTATSF1 (BioGRID) [PMID 22939629].
PGK1 interacts with HUWE1 (BioGRID) [PMID 25147182]; IARS2 (HPRD) [PMID 16263121]; INPPL1 (BioGRID) [PMID 35271311]; IQCB1 (IntAct/BioGRID) [PMID 21565611]; ISG15 (BioGRID) [PMID 16009940, 33024031]; JUN (IntAct) [PMID 25609649]; KATNIP (IntAct) [PMID 26714646]; LASP1 (BioGRID) [PMID 25982273]; LCA5 (IntAct/BioGRID) [PMID 26638075]; LDHA (BioGRID/HPRD) [PMID 16263121, 26344197]; LDHB (BioGRID) [PMID 26344197]; LINC01554 (BioGRID) [PMID 30809309]; LMNA (BioGRID) [PMID 34079125, 35271311]; LOXL2 (BioGRID) [PMID 31409639]; LRRK2 (IntAct) [PMID 31046837]; MAP1B (BioGRID) [PMID 35777956]; MAP2K2 (IntAct/BioGRID) [PMID 32707033]; MAP3K7 (IntAct/BioGRID) [PMID 32707033]; MAPK13 (IntAct) [PMID 19135240]; MAPT (IntAct) [PMID 35063084]; MARCKS (BioGRID) [PMID 24981860]; MCM2 (BioGRID) [PMID 25963833, 30392930]; MDH1 (HPRD) [PMID 16263121]; MIF (BioGRID) [PMID 24981860]; MSN (BioGRID) [PMID 26344197].
PGK1 interacts with MSX2 (BioGRID) [PMID 35356984]; MTHFD1 (HPRD) [PMID 16263121]; MYC (BioGRID) [PMID 29467282]; MYG1 (HPRD) [PMID 16263121]; MYH9 (HPRD) [PMID 16263121]; MYLK (IntAct/BioGRID) [PMID 32707033]; MYLK4 (IntAct/BioGRID) [PMID 32707033]; MYO5C (IntAct/BioGRID) [PMID 26496610]; NAA10 (BioGRID) [PMID 28238651]; NAA40 (BioGRID) [PMID 33916271]; NANS (HPRD) [PMID 16263121]; NAPA (IntAct/BioGRID) [PMID 28877994, 35271311]; NAPG (IntAct) [PMID 28877994]; NDN (IntAct/BioGRID) [PMID 32529326]; NEDD4 (IntAct/BioGRID) [PMID 24981860]; NEK7 (IntAct/BioGRID) [PMID 32707033]; NGB (BioGRID) [PMID 31405213]; NHLRC2 (BioGRID) [PMID 31594818]; NIPSNAP2 (IntAct/BioGRID) [PMID 20562859]; NRBF2 (IntAct/BioGRID) [PMID 20562859]; NTRK1 (BioGRID) [PMID 25921289]; NUMA1 (HPRD) [PMID 16263121]; NUP50 (BioGRID) [PMID 34079125]; OGT (BioGRID) [PMID 32994395]; OTUB1 (IntAct) [PMID 26752685].
PGK1 interacts with OXCT1 (BioGRID) [PMID 22939629]; PARK7 (BioGRID) [PMID 24981860]; PARP1 (BioGRID) [PMID 35013556]; PCDH7 (BioGRID) [PMID 36762613]; PCGF3 (BioGRID) [PMID 24981860]; PCGF5 (BioGRID) [PMID 24981860]; PCNA (IntAct/BioGRID) [PMID 20849852, 26030842]; PDIA3 (BioGRID) [PMID 24981860]; PDIA4 (BioGRID) [PMID 24981860]; PEBP1 (BioGRID) [PMID 24981860]; PER2 (BioGRID) [PMID 35122331]; PFN1 (BioGRID) [PMID 24981860]; PGAM1 (BioGRID) [PMID 24981860]; PGK2 (IntAct/BioGRID) [PMID 28514442, 33961781, 35271311]; PHGDH (IntAct) [PMID 28877994]; PHOSPHO1 (IntAct/BioGRID) [PMID 28330616]; PIH1D1 (BioGRID) [PMID 28515276]; PIK3C2A (IntAct/BioGRID) [PMID 20562859]; PIK3C3 (BioGRID) [PMID 28238651]; PKM (BioGRID/HPRD) [PMID 16263121, 26344197]; PLEKHA4 (BioGRID) [PMID 31091453]; PLEKHA7 (IntAct) [PMID 28877994]; PMS1 (BioGRID) [PMID 17148452]; PPIB (BioGRID) [PMID 24981860]; PPT1 (BioGRID) [PMID 26217791].
PGK1 interacts with PPTC7 (IntAct/BioGRID) [PMID 28330616]; PRKAG1 (IntAct/BioGRID) [PMID 20562859]; PRKAG2 (IntAct/BioGRID) [PMID 20562859]; PRKCSH (BioGRID) [PMID 24981860]; PRKCZ (IntAct/BioGRID) [PMID 32707033]; PRKD2 (IntAct/BioGRID) [PMID 32707033]; PRKDC (HPRD) [PMID 16263121]; PRKN (IntAct/BioGRID) [PMID 25959826, 32929329, 35256949, 35509820]; PRMT1 (BioGRID) [PMID 34728620]; PRPF6 (BioGRID) [PMID 35271311]; PSAT1 (HPRD) [PMID 16263121]; PSMA3 (BioGRID) [PMID 22079093]; PSMA6 (BioGRID) [PMID 26344197]; PSMB1 (BioGRID) [PMID 26344197]; PSMB2 (BioGRID) [PMID 26344197]; PSMB5 (HPRD) [PMID 16263121]; PTEN (BioGRID) [PMID 31492635, 32249768]; PTMA (BioGRID) [PMID 24981860]; PTMS (BioGRID) [PMID 24981860]; PYGL (BioGRID) [PMID 26344197]; PYHIN1 (IntAct/BioGRID) [PMID 25665578]; RAB11FIP2 (BioGRID) [PMID 30471866]; RAB11FIP5 (BioGRID) [PMID 31536960]; RAB5A (BioGRID) [PMID 34079125]; RAD21 (BioGRID) [PMID 22145905].
PGK1 interacts with RAF1 (BioGRID) [PMID 36244648]; RBM39 (BioGRID) [PMID 28302793]; RHOU (BioGRID) [PMID 26598620]; RIGI (BioGRID) [PMID 32513696]; RIPK4 (IntAct/BioGRID) [PMID 32707033]; RPL5 (HPRD) [PMID 16263121]; RPL7 (HPRD) [PMID 16263121]; RPLP0 (HPRD) [PMID 16263121]; RPN1 (IntAct) [PMID 28877994]; RPRD1B (IntAct) [PMID 28877994]; RPS3A (HPRD) [PMID 16263121]; RPS4X (HPRD) [PMID 16263121]; RPS6 (BioGRID/HPRD) [PMID 16263121, 34079125]; RPSA (IntAct/HPRD) [PMID 16263121, 28877994]; RRBP1 (IntAct) [PMID 28877994]; RSPRY1 (IntAct) [PMID 28877994]; SAFB (IntAct) [PMID 28877994]; SDC4 (IntAct) [PMID 28877994]; SEC13 (IntAct) [PMID 28877994]; SEC23A (IntAct) [PMID 28877994]; SEC23B (IntAct) [PMID 28877994]; SEC24C (IntAct) [PMID 28877994]; SEH1L (IntAct) [PMID 28877994]; SEMA7A (IntAct) [PMID 28877994]; SEPHS1 (IntAct) [PMID 28877994].
PGK1 interacts with SEPTIN2 (IntAct) [PMID 28877994]; SEPTIN7 (IntAct) [PMID 28877994]; SERF2 (HPRD) [PMID 16263121]; SERPINH1 (IntAct) [PMID 28877994]; SET (IntAct) [PMID 28877994]; SETD1A (IntAct) [PMID 28877994]; SF1 (IntAct/BioGRID) [PMID 26344197, 28877994]; SFN (BioGRID) [PMID 26344197]; SFPQ (IntAct/BioGRID) [PMID 26344197, 28877994]; SGF29 (IntAct) [PMID 28877994]; SGTA (IntAct) [PMID 28877994]; SH2D3C (IntAct/BioGRID) [PMID 31980649]; SH3GL1 (IntAct) [PMID 28877994]; SH3GLB2 (IntAct/BioGRID) [PMID 20562859]; SH3KBP1 (IntAct) [PMID 28877994]; SHKBP1 (IntAct) [PMID 28877994]; SHOC2 (IntAct/BioGRID) [PMID 31980649]; SIPA1L3 (IntAct) [PMID 28877994]; SIRT7 (BioGRID) [PMID 22586326]; SLBP (IntAct) [PMID 28877994]; SMN1 (IntAct) [PMID 28877994]; SMN2 (IntAct) [PMID 28877994]; SMTN (IntAct) [PMID 28877994]; SNRNP70 (IntAct) [PMID 28877994]; SNW1 (IntAct) [PMID 28877994].
PGK1 interacts with SNX9 (IntAct) [PMID 28877994]; SOD1 (IntAct/BioGRID) [PMID 24981860, 29128334]; SORBS1 (IntAct) [PMID 28877994]; SORBS2 (IntAct) [PMID 28877994]; SOX2 (BioGRID) [PMID 34732716]; SPINT1 (IntAct) [PMID 28877994]; SPOP (BioGRID) [PMID 32905556]; SPTAN1 (IntAct/HPRD) [PMID 16263121, 28877994]; SPTBN1 (IntAct) [PMID 28877994]; SQSTM1 (IntAct) [PMID 28877994]; SRC (IntAct) [PMID 28877994]; SRRM2 (IntAct) [PMID 28877994]; SRRT (IntAct) [PMID 28877994]; SSBP1 (BioGRID) [PMID 35831314]; SSR1 (IntAct) [PMID 28877994]; STAT3 (BioGRID) [PMID 23991099]; STIP1 (BioGRID) [PMID 26344197]; STMN1 (BioGRID) [PMID 24981860]; STOML2 (IntAct) [PMID 28877994]; STON2 (IntAct) [PMID 28877994]; SUMO2 (BioGRID) [PMID 24981860, 32786267]; SUPT5H (BioGRID) [PMID 34133714]; TAGLN2 (BioGRID) [PMID 26344197]; TAGLN3 (BioGRID) [PMID 26344197]; TARDBP (BioGRID) [PMID 29715546].
PGK1 interacts with TCP1 (HPRD) [PMID 16263121]; TENT5C (BioGRID) [PMID 32963011]; TFCP2 (BioGRID) [PMID 31501420]; TGFBR2 (BioGRID) [PMID 28443643]; TJP2 (BioGRID) [PMID 34079125]; TKT (BioGRID) [PMID 24981860, 26344197]; TNC (BioGRID) [PMID 21349332]; TPI1 (BioGRID) [PMID 22939629, 26344197]; TPM3 (HPRD) [PMID 16263121]; TRAF3IP1 (IntAct/BioGRID) [PMID 20391533]; TRIM24 (IntAct/BioGRID) [PMID 24981860]; TRIM25 (IntAct/BioGRID) [PMID 22810585, 29117863]; TRIM67 (BioGRID) [PMID 36215168]; TRIM72 (BioGRID) [PMID 36337049]; TRIP6 (BioGRID) [PMID 26344197]; TUBA1A (BioGRID) [PMID 11444863]; TUBA4A (BioGRID) [PMID 22939629]; TUBB (BioGRID) [PMID 34079125]; U2AF2 (BioGRID) [PMID 26641092]; UBA1 (HPRD) [PMID 16263121]; UBA5 (IntAct/BioGRID) [PMID 20562859]; UBE2M (BioGRID) [PMID 28581483]; UBE3A (BioGRID) [PMID 31329371]; UBR5 (BioGRID) [PMID 33777788]; UCHL3 (BioGRID) [PMID 30559450].
PGK1 interacts with UCK1 (BioGRID) [PMID 31938050]; USP11 (BioGRID) [PMID 36490346]; VCP (BioGRID) [PMID 35562734]; VIRMA (BioGRID) [PMID 29507755]; XPO1 (HPRD) [PMID 16263121]; YAF2 (BioGRID) [PMID 24981860]; YAP1 (BioGRID) [PMID 31501420]; YBX1 (IntAct) [PMID 25497084]; YWHAE (BioGRID) [PMID 26344197]; YWHAQ (BioGRID) [PMID 15161933, 26344197]; YWHAZ (IntAct/BioGRID) [PMID 15161933, 26344197]; ZDHHC5 (IntAct) [PMID 31402609]; ZNF746 (BioGRID) [PMID 25315684]; ZRANB1 (BioGRID) [PMID 35944360].